GO term: phosphate ion transmembrane transport
Species: Rattus norvegicus
Database: Gene Ontology annotations
Description: The process in which a phosphate is transported across a membrane.
Identifier: GO:0035435
Synonyms: phosphate ion membrane transport
Parent terms: is a phosphate ion transport; is a transmembrane transport
Child terms with annotated genes: mitochondrial phosphate ion transmembrane transport (1)
Aspect: biological process
Evidence codes: IBA biological aspect of ancestor; IEA electronic annotation; IMP mutant phenotype; ISO sequence orthology

Genes annotated directly (9):
- Ankh (ANKH inorganic pyrophosphate transport regulator): involved in, IEA
- Slc17a1 (solute carrier family 17 member 1): involved in, IEA
- Slc17a7 (solute carrier family 17 member 7): involved in, ISO
- Slc34a1 (solute carrier family 34 member 1): involved in, IMP PMID:8327470
- Slc37a1 (solute carrier family 37 member 1): involved in, IEA; ISO
- Slc37a2 (solute carrier family 37 member 2): involved in, IBA; IEA; ISO
- Slc37a4 (solute carrier family 37 member 4): involved in, IBA; ISO
- Vdr (vitamin D receptor): involved in, ISO
- Xpr1 (xenotropic and polytropic retrovirus receptor 1): involved in, IEA; ISO

Genes annotated directly: involved in, IBA (4):
- Slc20a1 (solute carrier family 20 member 1)
- Slc25a10 (solute carrier family 25 member 10)
- Slc20a2 (solute carrier family 20 member 2)
- Slc25a3 (solute carrier family 25 member 3)

Shown not to apply (1):
- Slc37a3 (solute carrier family 37, member 3): involved in, ISO
